Organism: Danio rerio
Source: Gene Ontology annotations
Aspect: molecular function
Evidence codes: IBA biological aspect of ancestor; IDA direct assay; IEA electronic annotation; IMP mutant phenotype; ISS sequence or structural similarity

Genes annotated directly (5):
- crsp7 (cofactor required for Sp1 transcriptional activation, subunit 7): enables, ISS; IBA
- cbfb (core-binding factor subunit beta): contributes to, IDA PMID:25575784
- cry1a (cryptochrome circadian regulator 1a): enables, IDA PMID:29447387
- lmo4lb (LIM domain only 4-like b): enables, IBA; IEA
- ezh2 (enhancer of zeste 2 polycomb repressive complex 2 subunit): enables, IDA PMID:29447387; IMP PMID:29447387

Genes annotated directly: enables, IBA (50):
aff3, aff4, akirin2, atf7ip, baz2a, baz2ba, camta1a, ccar1, ccar2, dpf2, dpf3, ewsr1a, fus, gmnc, gon4lb, gps2, jmjd1ca, jmjd1cb, kat6b, kdm3b, ldb1a, ldb2a, leo1, med21, med24,
med29, med30, mtdhb, npat, pbxip1a, pbxip1b, phf10, pir, rad54l2, rybpa, rybpb, si:ch211-13c6.2, si:ch211-161c3.6, smarcd2, smarcd3a, smarcd3b, tcerg1a, tcerg1b, tcerg1l, thrap3a, trim33, trim66, yaf2, zgc:112982, znf410

Genes annotated directly: enables, IEA (26):
- crebbpa (CREB binding lysine acetyltransferase a)
- crebbpb (CREB binding lysine acetyltransferase b)
- ep300a (EP300 lysine acetyltransferase a)
- ep300b (EP300 lysine acetyltransferase b)
- lmo4la (LIM domain only 4-like a)
- med10 (mediator complex subunit 10)
- med11 (mediator complex subunit 11)
- med12 (mediator complex subunit 12)
- med13a (mediator complex subunit 13a)
- med15 (mediator complex subunit 15)
- med19a (mediator complex subunit 19a)
- med19b (mediator complex subunit 19b)
- med20 (mediator complex subunit 20)
- med22 (mediator complex subunit 22)
- med31 (mediator complex subunit 31)
- med6 (mediator complex subunit 6)
- med7 (mediator complex subunit 7)
- med9 (mediator complex subunit 9)
- nrip1a (nuclear receptor interacting protein 1a)
- nrip1b (nuclear receptor interacting protein 1b)
- nsd1a (nuclear receptor binding SET domain protein 1a)
- nsd1b (nuclear receptor binding SET domain protein 1b)
- ppargc1a (peroxisome proliferator-activated receptor gamma, coactivator 1 alpha)
- ppargc1b (peroxisome proliferator-activated receptor gamma, coactivator 1 beta)
- pprc1 (PPARG related coactivator 1)
- si:dkey-93h22.8 (si:dkey-93h22.8)

Genes annotated directly: enables, IEA; IBA (10):
med18, med1l, med4, med1, nab1b, med8, med14, nab1a, supt20h, med17

Further genes annotated to more specific terms (158):
ajuba, arglu1a, arglu1b, arid5b, atxn7l3a, atxn7l3b, bcl10, bcl3, bcl9, bcl9l, bcor, bcorl1, cabin1, calcoco1a, carm1, casp8ap2, cbfa2t2, cbfa2t3, ccdc124, ccnd1, cdca4, cdyl, cirsr, cnot9, crtc1a,
crtc2, crtc3, ctbp1l, ctbp2a, ctbp2l, ctnnb1, daxx, dcaf6, dyrk1ab, dyrk1b, eny2, fhl2b, hcfc1b, hcfc2, hdac1, hdac3, irf2bp1, irf2bp2a, irf2bp2b, jmy, jupa, jupb, kat2a, kctd15a, kctd15b,
kdm1a, kmt2ca, kmt2cb, kmt2d, lmcd1, lmo1, lmo2, lmo3, lpin1b, lpin2, maml1, maml2, maml3, med16, med27, mideasa, mideasb, mier1b, mier2, mier3a, mier3b, mrtfaa, mrtfab, mrtfba, mrtfbb,
mta1, mta2, mybbp1a, myocd, mysm1, n4bp2l2, ncoa1, ncoa2, ncoa3, ncoa4, ncoa6, ncoa7a, ncor1, ncor2, net1, nr0b2a, parp10, parp142.2, parp14rs1, parp14rs2.1, parp9, phf12a, phf12b, phf2, prkcbb,
prkcbp1l, pygo2, rcor2, rcor3, rerea, rereb, ripply3, rrp1, runx1t1, sap30l, scai, sertad2a, sertad3, setd3, sfmbt1, sfmbt2, sfr1, si:ch1073-335m2.2, si:ch211-15d5.11, si:ch211-165g14.1, si:ch211-194k22.8, si:ch211-260e23.9, si:dkey-94l16.4, si:dkeyp-69b9.3, sin3aa,
sin3ab, smarcb1a, spen, sra1, ssbp2a, ssbp2b, ssbp3a, ssbp4, sub1b, supt3h, tada1, tada2a, tada2b, tada3l, taf6l, taf9, tbl1x, tbl1xr1a, tbl1xr1b, tdrd3, tle3a, tle3b, tob2, tp53inp2b, trip4,
usp16, wbp2, wtip, yap1, zfpm2a, zgc:110158, zmiz2, zmynd11

GO term: transcription coregulator activity
A transcription regulator activity that modulates the transcription of specific gene sets via binding to a DNA-binding transcription factor at a specific genomic locus, either on its own or as part of a complex. Coregulators often act by altering chromatin structure and modifications. For example, one class of transcription coregulators modifies chromatin structure through covalent modification of histones. A second class remodels the conformation of chromatin in an ATP-dependent fashion. A third class modulates interactions of DNA-bound DNA-binding transcription factors with other transcription coregulators.
Identifier: GO:0003712
Synonyms: transcription cofactor activity; transcription coreceptor activity; transcriptional co-regulator
Parent terms: is a transcription regulator activity
Child terms with annotated genes: transcription coactivator activity (105); transcription corepressor activity (72)
